Set: Pirellulosome
Species: Homo sapiens
Database: Harmonizome dataset COMPARTMENTS Text-mining Protein Localization Evidence Scores 2025
Link: http://amigo.geneontology.org/amigo/term/GO:0044223
Set type: cellular component
Association: protein-cellular component associations from automated text-mining of biomedical literature
Measurement: association by text-mining

Genes (28):
- AOAH (acyloxyacyl hydrolase)
- CRYGD (crystallin gamma D)
- SELENOI (selenoprotein I)
- CPA1 (carboxypeptidase A1)
- AKAP13 (A-kinase anchoring protein 13)
- R3HCC1L (R3H domain and coiled-coil containing 1 like)
- FAM20C (FAM20C golgi associated secretory pathway kinase)
- STOM (stomatin)
- RPS3 (ribosomal protein S3)
- DNASE1 (deoxyribonuclease 1)
- SLC11A1 (solute carrier family 11 member 1)
- GNLY (granulysin)
- LAP3 (leucine aminopeptidase 3)
- AMY2B (amylase alpha 2B)
- CLTCL1 (clathrin heavy chain like 1)
- DGAT1 (diacylglycerol O-acyltransferase 1)
- AMY1B (amylase alpha 1B)
- AMY2A (amylase alpha 2A)
- CLTC (clathrin heavy chain)
- BANF1 (barrier to autointegration nuclear assembly factor 1)
- MCU (mitochondrial calcium uniporter)
- LOC102724560 (cystathionine beta-synthase like)
- XPO1 (exportin 1)
- RYR1 (ryanodine receptor 1)
- RYR2 (ryanodine receptor 2)
- CANX (calnexin)
- NTRK1 (neurotrophic receptor tyrosine kinase 1)
- CALR (calreticulin)
